Organism: Mus musculus
Source: Enrichr library MGI Mammalian Phenotype Level 4 2024
Set type: genes associated with a phenotype
Resource: http://www.informatics.jax.org/

Genes (9):
Ppib, Zbtb40, Lrp5, Zfp467, Duox2, Ghr, Bmp5, Thra, Esr1

Set: Decreased Areal Bone Mineral Density MP:0013618
